# Pursed lips

Organism: Homo sapiens
Source: Human Phenotype Ontology gene annotations

An abnormality of the appearance of the face caused by constant contraction of the lips leading to a puckered or pursed appearance.

Genes with this phenotype in their diseases (5):
- HSPG2 (heparan sulfate proteoglycan 2): Schwartz-Jampel syndrome type 1 (OMIM:255800, 2/3); Schwartz-Jampel syndrome (ORPHA:800, very frequent)
- LIFR (LIF receptor subunit alpha): Stüve-Wiedemann syndrome 1 (OMIM:601559, 5/6)
- MYH3 (myosin heavy chain 3): Freeman-Sheldon syndrome (OMIM:193700, 1/1)
- MYL11 (myosin light chain 11): arthrogryposis, distal, type 1C (OMIM:619110, 2/15)
- NALCN (sodium leak channel, non-selective): Congenital limbs-face contractures-hypotonia-developmental delay syndrome (ORPHA:562528, frequent); congenital contractures of the limbs and face, hypotonia, and developmental delay (OMIM:616266, 9/13)

Identifier: HP:0000205
Synonyms: Tightly closed lips
Parent terms: is a Abnormality of mouth shape
Child terms with annotated genes: Whistling appearance (1)
